Organism: Homo sapiens
Source: ChEA3 tissue library, hematopoietic
Content: genes co-expressed with the factor in samples of this tissue

Co-expressed genes (300):
CTD-2349P21.1 RP1-72A23.1 GOLGA8B HOXB3 MSI2 OVGP1 AF003529.2 FABP5P14 RPL29P14 SEM1P1 CLIP2 CH17-39B16.1 SOBP WDR19 TMCO5A TRAJ40 COL4A5 FAM25A AKAP5 DENND11 LHX3 ISCA1 FAM117A TRIM7 SMCR8
LRRC71 BAHCC1 CILK1 CPT1A RP11-125F14.2 TSPAN32 GRIFIN DRICH1 RP11-397P13.7 GOLGA5 MARK3 CPA3 NR3C2 GRTP1 DYRK1A GPR3 SPNS2 PBXIP1 NPM1P26 SEPTIN6 AC011043.1 RABL2B RP11-546B8.3 ANGPT1 MRPS25
MFN1 TAL1 FANCC IGKV1-22 CPXM1 HERC2P11 RP11-65B23.3 TTC24 HSPB1P2 BNIP3P35 ENTPD3 NLRP9 ZC3H12B OSBP2 COG5 C1QL2 CDK17 RPL29P2 NFIX SDAD1P1 SNRPGP11 HMGB3P7 SLC40A1 RPSAP70 SPEF2
UPK1B RHPN1 RP11-762H8.2 NBAS ZRANB2 SRPK2P1 NKX2-3 OGT FUT6 SHANK2 ZNF181 GUSBP8 NKAIN2 ACSS1 RP11-566F5.2 FTO HERC2P2 STXBP5 EMID1 ENDOD1 SLC25A29 SACK1F PARP11 DDX56 RP1-161C16.1
SFPQ CXorf58 PIK3C2B TRAK2 KRT17P2 HSPD1P10 ZNF549 TTC19 SELENOP SCO1 PRDM16 PRR13P2 NPIPB6 LLFOS-48D6.2 MYOT NRIP2 DDX17 CA5B RNF220 LIN37 HECTD4 MAP7 GRIK5 CTD-2651B20.4 ATG2B
RP11-665E10.5 HSH2D CRACR2A MAPKBP1 TRAV28 KRT17P6 RP11-510I6.2 ADGRG1 RP11-130N24.2 HMGN5 UVSSA FAM25EP IGHD3-10 GPATCH1 BSPRY RSRP1 PRODH2 GPSM1 DHRS11 RP11-272P10.3 SPN GYG1P3 HBD C4orf51 CAT
ZNF333 MYO18A C1RL RPL5 TRIM10 FOXC1 MYLKP1 TBCEL TRIM58 MTURN KPTN CLIP4 FHDC1 DPY19L2 RNF2 AHCTF1 CRBN RP11-520H14.1 EIF4EP3 HSD17B13 TRIM51DP FAXDC2 TMEM150C GSE1 HOXB6
IGHD2-8 ARHGEF28 BNIP3P28 RP11-572P18.1 BIVM ARL4A AMN ZNF567 HCAR1 GYG1P1 TARBP1 RPS3A TNS1 HEMGN TRBV6-7 LRRC56 PLXDC1 C10orf88 GYPA TCHH ERFE WDR86 SERTAD2 IGHV3OR16-11 RUNX1
PHF12 HHEX PIP5K1B RP11-443I9.1 ZNF764 IGHD2-2 ANKS3 SYTL1 EPB42 GOLGA8A MEX3B FECH EPHA10 ZNF445 AC004381.6 ANGEL2 FBXO27 EXOG RP11-420K14.2 NPFFR1 AC240274.1 CMAHP CLCN6 SLC25A37 ATP2C1
MKRN1 RPL31P49 GUCY1B1 IGKV2-23 MC1R YPEL4 AC108448.2 ZNF37BP MSX2P1 NIPSNAP2 TRBV6-8 SEC22C AC005730.2 RIPOR3 P4HTM KLF1 LEPROT RP11-151F5.2 SLC9D1 RPL17P49 FUT1 CEP57L1 SLC25A26 CEP43 MDGA1
ART4 HOXA5 GYPB SOX6 IGKV1D-22 RP11-151H2.3 CHRND RP11-51O6.1 ANKRD16 STRADB TRMT10C TCEAL2 TLCD4 ARGLU1 CHRM5 ALAS2 HOXB2 CFL1P1 ZCCHC8 RP4-765C7.2 CRB1 CAMK1D GLRX5 HAP1 BNIP3L
MS4A10 KRT17P1 TESPA1 FTOP1 SMIM17 ZXDC KLHDC8A AC073264.6 LUC7L3 RDH8 TRIM74 TSPAN5 RPS29P2 RAB37 CTD-2194F4.2 RPL19P11 LRRC75A LRRC37A17P SLC35A3 IFIT1B RPL31P56 MOB1B ZNF529 CYP4F35P ATP5PDP2

Transcription factor: TFDP2 (transcription factor Dp-2)
